Transcription factor: CEBPE (CCAAT enhancer binding protein epsilon)
Species: Homo sapiens
Database: ChEA3 tissue library, liver
Content: genes co-expressed with the factor in samples of this tissue

Co-expressed genes (300):
ELANE, PRTN3, AZU1, KLF2, MLNR, LTF, MMP9, PRRT4, DEFA1B, MMP25, OSM, MPO, PGLYRP1, CTSG, IGHV3-72, CA1, DEFA3, C5AR1, RETN, EGR4, DEFA1, OTUD1, SLC11A1, DEFA4, IGHV3-54,
SPI1, CH17-60O17.7, OR2B11, GPR84, SLC38A9, HK3, DOK3, OSCAR, MTCYBP22, NCF1B, RP11-1166P10.8, IGHJ3P, RAB44, NLRP3, NCF1, MMP8, LLNLF-173C4.2, BPI, FBXL14, RP11-229P13.27, PRAM1, IL1B, IGHG2, FMNL1, GPR132,
IGHV3-7, C15orf40, IGHA2, WAS, IGLV3-6, RP11-192H23.4, F8A2, IL1R2, FCAR, LMTK1, NTNG2, CD83, IRS2, IGHV3-71, CSF3R, CEACAM4, RELT, APOBR, CFAP144P2, LILRB2, IGHJ2P, IGHJ1, LILRB3, NFAM1, FOSB,
IGHV3OR16-9, GMIP, FUT7, MXD1, CEBPB, IGHJ3, IGHV3-25, IGHV3-76, TNK2, FPR2, ITGAM, CCL3L3, GPR15, MS4A3, PLK3, RP1-85D24.3, EGR1, SERPINB10, TNF, RASGRP4, IGHV3-35, MAP1S, MEFV, IGHV3-23, AC018755.18,
IGLV8-61, FOLR3, CTB-14A14.1, IGLV7-43, IGHA1, SEMA6B, FPR1, NCF1C, IGHD3-22, ITGAX, AC010184.1, TLNRD1, IGHV3-47, HCK, IGHJ2, KLF4, IGHV4-4, ZCCHC13, SLC15A3, IGHV3OR16-16, IGHEP1, RGL4, OR1I1, CSF2RB, MIDN,
TNFAIP3, IGLV10-54, IGHV3-19, CEND1P1, RP11-398A8.2, ARHGAP4, NCF4, GPR27, FAM157A, SLC43A2, B3GNT8, IGHV2OR16-5, SH2B2, TRIM77BP, AC005040.3, AP5B1, IGHV3-38, CCDC88B, CEACAM8, RP1-229K20.5, PLEKHO2, LRRC25, JUN, HLA-DPA2, IGHV3-60,
IGHV3-6, NR4A1, EIF4A3P1, TAMALIN, HBD, ATP2A3, SLC4A1APP2, ARRB2, CCRL2, AGAP2, CXCR1, IGHM, RGS19, IGHJ4, CLEC4E, ALOX5, ZNF877P, IGKV2-38, NLRP12, C10orf55, IGHV5-51, IER5, IGKV7-3, PADI2, IGHV1-45,
CD177, FRAT1, CH17-224D4.2, EHD1, ACOD1, ZC3H12A, MTND1P18, CH17-212P11.4, PNPLA1, STX11, RIN3, TREM1, ELL, BAG3, IGHVII-22-1, RP11-644F5.17, IGHV3-75, IL17RA, RP11-815I9.3, LL22NC03-88E1.18, RNASE2, RP11-326K13.2, ADGRG3, RP11-65B23.3, PRSS57,
RP11-361F19.1, CCL3L1, RP11-74D3.2, SEMA4A, RP11-476J6.1, HSPA7, IGHV3-66, MARK2P14, RP5-1136G13.1, OR6N1, AC103563.5, ZYX, FGD2, JAK3, RP5-1125M8.3, IGHJ5, PLAUR, PEAK3, DEDD2, IGHV3-52, OLIG1, KRTAP17-1, OR4F6, IGHV3-41, CAMP,
NCF2, IGHV3-15, IGHV3-62, TRPM2, AC008984.5, DYNLT4, FCN1, RP5-892F13.2, IER2, NRROS, RP11-226F19.1, CFP, IGKV1-22, LINGO3, IGLJ3, IGHV3-74, TRBV5-3, CLEC5A, GRK6, ASTL, ABCA13, USP17L13, ATG2A, VSIR, CYTH4,
IL10, CD163, MEF2B, SHKBP1, ZACNP1, EPX, CTD-2135J3.4, RP11-12A2.1, KLHL21, MAFB, DEFT1P, MOB3A, SF3A2, FCGR3B, MYO1F, SIRPB1, CH17-224D4.1, BCL2A1, FRAT2, IGLV3-27, FGR, NFKBID, SIGLEC5, CH17-128G5.1, ADORA2A,
IGHV3OR16-13, TP53TG3HP, VAV1, IGKV2-24, IGLV3-9, FBRSL1, CORO7, FCHO1, RP11-342M3.2, AC136616.2, SBNO2, RP11-326A19.2, TRBV23OR9-2, ZNF628, TNFRSF1B, RP11-497J7.1, PFKFB3, LCE5A, SOWAHD, LILRA2, RASSF2, TMEM121B, KNOP1P3, THBD, IMMP1LP3
